wybutosine biosynthetic process
Nakaseomyces glabratus CBS 138, Gene Ontology annotations

The chemical reactions and pathways resulting in the formation of wybutosine, 3H-imidazo[1,2-alpha]purine-7-butanoic acid, 4,9-dihydro- alpha-[(methoxycarbonyl)amino]- 4,6-dimethyl-9-oxo- 3-beta-D-ribofuranosyl methyl ester, a modified nucleoside found in some tRNA molecules.

Identifier: GO:0031591
Synonyms: yW biosynthesis; yW biosynthetic process
Parent terms: is a tRNA modification; is a glycosyl compound biosynthetic process
Aspect: biological process
Evidence codes: IEA electronic annotation

Genes annotated directly (1):
- CAGL0M06809g: acts upstream of or within, IEA
